Pathway: IRS-related events triggered by IGF1R
Species: Rattus norvegicus
Database: Reactome, Enrichment Map gene sets
Identifier: 10184007
Note: members projected from human orthologs

Genes (47):
Akt2 Fgf1 Fgf10 Fgf16 Fgf17 Fgf18 Fgf19 Fgf2 Fgf20 Fgf22 Fgf23 Fgf3 Fgf4 Fgf5 Fgf6 Fgf7 Fgf8 Fgf9 Fgfr1 Fgfr2 Fgfr3 Fgfr4 Flt3 Frs2 Gab1
Gab2 Grb2 Igf1 Igf1r Igf2 Irs1 Irs2 Kl Klb Pde3b Pdpk1 Pik3c3 Pik3ca Pik3cb Pik3r1 Pik3r2 Pik3r4 Ptpn11 Sos1 Them4 Tlr9 Trib3
